Organism: Rattus norvegicus
Source: Rat Genome Database disease ontology annotations
Evidence codes: IEP expression pattern; ISO sequence orthology

Genes annotated directly (38):
- Arid1a (AT-rich interaction domain 1A): disease progression, ISO PMID:24767857
- Atm (ATM serine/threonine kinase): ISO from ClinVar PMID:10397742
- Atp6v1c1 (ATPase H+ transporting V1 subunit C1): ISO PMID:23722107
- Azgp1 (alpha-2-glycoprotein 1, zinc-binding): disease progression, ISO PMID:23935945
- Bcl2l10 (Bcl2-like 10): ISO PMID:21171085
- Bcor (BCL6 co-repressor): disease progression, ISO PMID:27313181
- Birc5 (baculoviral IAP repeat-containing 5): IEP PMID:12854136
- Brca1 (BRCA1, DNA repair associated): disease progression, ISO PMID:23569343
- Cblb (Cbl proto-oncogene B): disease progression, ISO PMID:28334634 | severity, ISO PMID:20038312
- Cbx7 (chromobox 7): ISO PMID:22041561
- Ccnd2 (cyclin D2): disease progression, ISO PMID:14612939; ISO PMID:9778110 | severity, ISO PMID:14612939
- Cdkn1a (cyclin-dependent kinase inhibitor 1A): disease progression, ISO PMID:11745255
- Erbb2 (erb-b2 receptor tyrosine kinase 2): disease progression, ISO PMID:21709195
- Erbb3 (erb-b2 receptor tyrosine kinase 3): disease progression, ISO PMID:21709195
- Erbb4 (erb-b2 receptor tyrosine kinase 4): disease progression, ISO PMID:21709195
- Fgfr2 (fibroblast growth factor receptor 2): treatment, ISO PMID:31255687
- Gpx1 (glutathione peroxidase 1): exacerbates, ISO PMID:8001233
- Grb7 (growth factor receptor bound protein 7): ISO PMID:9125150
- Kdm4a (lysine demethylase 4A): severity, ISO PMID:24802408
- Kdm4c (lysine demethylase 4C): severity, ISO PMID:24418035
- Kdm5a (lysine demethylase 5A): ISO PMID:23794145
- Kmt2c (lysine methyltransferase 2C): severity, ISO PMID:25222251
- Kras (KRAS proto-oncogene, GTPase): ISO PMID:7773929
- Letmd1 (LETM1 domain containing 1): ISO PMID:12879013
- Mdc1 (mediator of DNA damage checkpoint 1): severity, ISO PMID:23569343
- Mmp1 (matrix metallopeptidase 1): ISO PMID:20944126
- Mmp2 (matrix metallopeptidase 2): IEP PMID:20434464
- Mmp9 (matrix metallopeptidase 9): IEP PMID:20434464
- Mre11 (MRE11 double strand break repair nuclease): ISO PMID:15319296
- Mutyh (mutY DNA glycosylase): ISO PMID:15273732
- Parp1 (poly (ADP-ribose) polymerase 1): susceptibility, ISO PMID:18716896
- Rnf43 (ring finger protein 43): ISO PMID:24816253 | exacerbates, ISO PMID:26184844
- Slc3a2 (solute carrier family 3 member 2): disease progression, ISO PMID:29179459
- Sparc (secreted protein acidic and cysteine rich): IEP PMID:12359048
- Spint1 (serine peptidase inhibitor, Kunitz type 1): severity, ISO PMID:16273651
- Tnfaip3 (TNF alpha induced protein 3): ISO PMID:31153693
- Xpo1 (exportin 1): exacerbates, ISO PMID:24026662
- Xrcc1 (X-ray repair cross complementing 1): onset, ISO PMID:20863780

Further genes annotated to more specific terms (60):
Abca13, Alb, Alx4, Amigo2, Apc, Apoc1, Apoc3, Birc2, Birc3, Birc7, Braf, C3, Calr, Cat, Cd44, Cdc73, Cdh1, Cdk12, Cdkn2a, Dnmt3b, Gli1, Gpx4, Hnrnpa0, Hras, Il1b,
Il6, Irf1, Kmt2d, Lrrc56, Map2k4, Mapk14, Mir20a, Mir31, Naip6, Nras, Pik3ca, Plce1, Pmepa1, Ppp2r1a, Psca, Pten, Ptpn13, Ptpra, Ptprz1, Rac1, Rnaset2, RT1-Ba, Rtel1, Slc7a5, Smo,
Stat1, Stat2, Stat3, Stat4, Stat5a, Stat5b, Stat6, Tp53, Ubr5, Xiap

Disease: stomach carcinoma
A stomach cancer that is located in the stomach.
Identifier: DOID:5517
Synonyms: cancer of the stomach; carcinoma of stomach; gastric carcinoma
Parent terms: is a stomach cancer; is a carcinoma
Child terms with annotated genes: gastric adenocarcinoma (65); gastric cardia carcinoma (2); gastric body carcinoma (1)
